# regulation of stem cell proliferation

Organism: Xenopus laevis
Source: Gene Ontology annotations
Aspect: biological process
Evidence codes: IEA electronic annotation

Any process that modulates the frequency, rate or extent of stem cell proliferation. A stem cell is a cell that retains the ability to divide and proliferate throughout life to provide progenitor cells that can differentiate into specialized cells.

Genes annotated directly (1):
- ago3.L (argonaute 3, RISC catalytic component L homeolog): acts upstream of or within, IEA

Further genes annotated to more specific terms (1):
- kat7.L (lysine acetyltransferase 7 L homeolog)

Identifier: GO:0072091
Parent terms: is a regulation of cell population proliferation
Regulates: regulates stem cell proliferation
Child terms with annotated genes: regulation of hematopoietic stem cell proliferation (1); positive regulation of stem cell proliferation (1)
